Structure: F cell
Species: Caenorhabditis elegans
Database: Alliance of Genome Resources curated wild-type expression
Description: Rectal cell, blast cell in male
Identifier: WBbt:0004799
Parent terms: is a blast cell; is a rectal epithelial cell; part of rectal epithelium

Genes expressed here (20):
- sem-4 (Spalt-like protein sem-4): (Nematoda Life Stage, in situ reporter) PMID:18308937; (Nematoda Life Stage, in situ reporter) PMID:10926783
- ceh-6 (Homeobox protein ceh-6): (Nematoda Life Stage, immunohistochemistry) PMID:11171402
- mab-9 (T-box protein 12): (Nematoda Life Stage, in situ reporter) PMID:10716947
- hst-3.1 (Sulfotransferase domain-containing protein): (Nematoda Life Stage, in situ reporter) PMID:23451335
- dpy-23 (AP-2 complex subunit mu): (Nematoda Life Stage, in situ reporter) PMID:18160346
- egl-5 (Homeobox protein egl-5): (Nematoda Life Stage, in situ reporter) PMID:8101474; (Nematoda Life Stage, immunohistochemistry) PMID:10049576
- lin-29 (C2H2-type domain-containing protein;Zinc finger transcription factor lin-29): (Nematoda Life Stage, immunohistochemistry) PMID:8756296
- bus-1 (Acyltransferase): (Nematoda Life Stage, in situ reporter) PMID:19035336
- pnc-1 (nicotinamidase): (Nematoda Life Stage, in situ reporter) PMID:24753121
- cdh-3 (Cadherin-3): (Nematoda Life Stage, in situ reporter) PMID:10511553; (Nematoda Life Stage, in situ reporter) PMID:9012534
- egl-20 (Protein Wnt): (Nematoda Life Stage, in situ reporter) PMID:18160346; (Nematoda Life Stage, in situ reporter) PMID:10619031; 2 more
- lin-48 (Transcription factor ovo-like homolog lin-48): (Nematoda Life Stage, in situ reporter) PMID:11532910
- lin-3 (EGF-like domain-containing protein;Protein lin-3): (Nematoda Life Stage, in situ reporter) PMID:14660442
- pezo-1 (Piezo-type mechanosensitive ion channel component 1): (Nematoda Life Stage, in situ reporter) PMID:35100363
- lin-17 (Frizzled-4): (Nematoda Life Stage, in situ reporter) PMID:16631156
- sox-2 (HMG box domain-containing protein;Transcription factor sox-2): (Nematoda Life Stage, RNA in situ) PMID:26153233
- daf-6 (SSD domain-containing protein): (Nematoda Life Stage, in situ reporter) PMID:15935778
- peb-1 (FLYWCH-type zinc finger-containing protein peb-1): (Nematoda Life Stage, immunohistochemistry) PMID:15581870
- mom-2 (Protein mom-2): (Nematoda Life Stage, in situ reporter) PMID:19154732
- mpk-1 (Mitogen-activated protein kinase mpk-1): (Nematoda Life Stage, in situ reporter) PMID:19232338
